Organism: Homo sapiens
Source: HGNC gene groups

Members (3):
- PRM3
- PRM2
- PRM1

Gene group: Protamine family (PRM)
The protamines are a diverse family of small arginine-rich proteins that are synthesized in the late-stage spermatids of many animals and plants and bind to DNA, condensing the spermatid genome into a genetically inactive state. Humans have two functional protamine genes (PRM1 and PRM2), which are adjacent on chromosome 16. Even though it is likely that the PRM2 gene derives from a duplication of the PRM1 gene, the two proteins appear to be rapidly diverging in amino-acid sequence. Comparison of protamine gene and amino-acid sequences suggests that the family evolved from specialized histones through protamine-like proteins to the true protamines. Structural elements present in all true protamines are a series of arginine-rich DNA-anchoring domains (often containing a mixture of arginine and lysine residues in non-mammalian protamines) and multiple phosphorylation sites. The protamine cluster also contains PRM3 - the predicted amino acid sequence for this protein, which would be approximately the same size as PRM2, contains stretches of repeating glutamic and aspartic acid residues similar in number and distribution to the clusters of arginine and lysine residues found in the DNA-binding domains of protamines. This difference in composition (a high content of negatively charged amino acids compared with the high content of positively charged amino acids in protamines) suggests that the PRM3 protein, which is not likely to bind to and condense DNA, may instead bind to and interact with the protamines and perform some other function related to chromatin repackaging. References: PMID:17903313.
Identifier: HGNC group 3724
